# Layer 5 Glutamatergic Neuron, Extratelencephalon-Projecting CL0000679

Organism: Homo sapiens
Source: Enrichr library Azimuth Cell Types 2021
Set type: marker genes of a cell type
Resource: https://azimuth.hubmapconsortium.org/

Genes (10):
- VAT1L (vesicle amine transport 1 like)
- PTCHD1 (patched domain containing 1)
- TAFA1 (TAFA chemokine like family member 1)
- COL5A2 (collagen type V alpha 2 chain)
- NRG1 (neuregulin 1)
- NRP1 (neuropilin 1)
- CBLN2 (cerebellin 2 precursor)
- COL24A1 (collagen type XXIV alpha 1 chain)
- HOMER1 (homer scaffold protein 1)
- SLC35F3 (solute carrier family 35 member F3)
